Organism: Mus musculus
Source: TransmiR v3, ChIP-seq

Level 1: binding at a predicted promoter (2):
- mmu-mir-101c
- mmu-mir-6236

Transcription factor: Dmrtb1 (DMRT-like family B with proline-rich C-terminal, 1)
